ZFAND6 (Homo sapiens): relations recorded in curated interaction databases

ZFAND6 interacts with BIRC2 (IntAct/BioGRID) [PMID 28514442, 33961781]; CDC34 (BioGRID/HPRD) [PMID 11054541]; CDV3 (BioGRID) [PMID 26344197]; CIRBP (BioGRID) [PMID 26344197]; CUL3 (BioGRID) [PMID 35563538]; DNM2 (IntAct/HPRD) [PMID 16169070]; GSS (BioGRID) [PMID 26344197]; HNRNPA3 (BioGRID) [PMID 26344197]; LGALSL (BioGRID) [PMID 35831314]; NAXE (BioGRID) [PMID 35831314]; NONO (BioGRID) [PMID 26344197]; PAFAH1B1 (BioGRID) [PMID 35831314]; PKN1 (HPRD) [PMID 11054541]; PPP2R1A (BioGRID) [PMID 23443559]; RAD23A (IntAct/BioGRID) [PMID 32296183]; TRAF2 (IntAct/BioGRID/HPRD) [PMID 16189514, 21810480, 28514442, 30561431, 33961781]; TRAF5 (IntAct/BioGRID) [PMID 25416956]; TXLNG (BioGRID) [PMID 26344197]; UBC (BioGRID) [PMID 19285159, 23314748, 28190767, 31494268]; UBE3A (IntAct) [PMID 29426014]; USP3 (BioGRID) [PMID 22939629]; WIPI2 (BioGRID) [PMID 22939629].